Gene list: Rasmussen encephalitis
Species: Homo sapiens
Database: Enrichr library Rare Diseases GeneRIF Gene Lists
Set type: genes associated with a disease
Resource: https://www.ncbi.nlm.nih.gov/gene/about-generif

Genes (187):
CXCL8, SHH, NDST1, SOCS5, CCR5, MAPK8, CXCL11, GSTT1, ITGAM, MIR15B, TREX1, DDX1, CNTNAP2, MIR301A, IL1B, STING1, SRSF1, MAPT, HSPA5, PTGDR, TNFSF13, VEGFA, OAS1, PTGES, CARD9,
RNASEL, EFNB2, IL1RN, IFNG, SERPINA3, ADAR, IFNAR1, MFGE8, MAVS, MALT1, RSAD2, IL12A, SCN2A, HSPB1, SNRPD1, TBK1, OAS3, REL, MECP2, GRM5, TYROBP, IL17A, IL22, DOCK8, HCRT,
FCGR3A, FMR1, EGR1, OPRM1, TRPC6, KIF3A, HAVCR1, IFNL3, C3, ADK, MIR22, PLEKHB1, IRF3, ACE, MIR649, HLA-B, FOXP3, IL10, MAPK3, HLA-DRB4, HADHB, A2M, TREM2, TNFSF12, CAPRIN1,
NEK7, DDX56, IL17F, MAP2K2, CXCL13, CSNK1E, ORM2, PDGFB, SEMA7A, PPM1D, CPT2, NOS3, AVP, HMGB1, CCL2, AQP4, E2F1, MAPK1, LYRM7, G3BP1, GBA1, SPCS1, AKT1, MIR432, HADHA,
DDR1, S1PR4, ADRB2, FCGR3B, NPTX2, CTLA4, CBFB, MX2, PPARGC1A, TSPAN9, C5, KPNA3, TICAM1, B2M, FADD, P2RX7, CD68, PEPD, GZMB, MIR206, DPP4, SELL, MRC1, TLR3, SNCB,
ZDHHC1, IL6, DDX3X, KPNA4, TLR7, FGF2, PLA2G2A, HLA-F, KDR, CIDEB, LGI1, CD1D, BST2, CD209, C9orf72, IL4, ADORA1, EDN1, PHB1, CXCL10, ADARB1, RNF125, ITGB3, FLT1, GCDH,
CREB1, SRSF5, IRF1, LGALS8, HLA-DQB1, CHRNA1, MIR33A, TSPO, AQP9, TRAF3, RAG1, SEMA3A, IFIH1, MAP1LC3A, GET3, TP53, ITGAV, DDR2, TNFSF13B, EEF1A1, KDELR1, GSK3B, MIF, HLA-DRB1, IL18,
IFNB1, MAP2, TM9SF2, SETX, PPARG, IGF1, CD33, CD70, STAT1, HNRNPC, DARS2, RIGI
